inositol metabolic process
Pseudomonas aeruginosa PAO1, Gene Ontology annotations

The chemical reactions and pathways involving inositol, 1,2,3,4,5,6-cyclohexanehexol, a growth factor for animals and microorganisms.

Identifier: GO:0006020
Synonyms: inositol metabolism; vitamin Bh metabolic process; vitamin Bh metabolism
Parent terms: is a polyol metabolic process
Aspect: biological process
Evidence codes: IBA biological aspect of ancestor

Genes annotated directly (1):
- PA3818 (type III secretion system regulator SuhB): involved in, IBA
